Organism: Homo sapiens
Source: Enrichr library DisGeNET
Set type: genes associated with a disease
Resource: https://www.disgenet.org

Genes (14):
- CALCA (calcitonin related polypeptide alpha)
- CASP1 (caspase 1)
- CASP12 (caspase 12 (gene/pseudogene))
- CD14 (CD14 molecule)
- CFB (complement factor B)
- HIF1A (hypoxia inducible factor 1 subunit alpha)
- IL13 (interleukin 13)
- MIF (macrophage migration inhibitory factor)
- MMP3 (matrix metallopeptidase 3)
- NFKB1 (nuclear factor kappa B subunit 1)
- S1PR3 (sphingosine-1-phosphate receptor 3)
- SLC3A2 (solute carrier family 3 member 2)
- TLR4 (toll like receptor 4)
- TNF (tumor necrosis factor)

Set: Bacterial sepsis
